# PMC9304422-41698 2022 295 MOESM3 ESM.xlsx-DM neutrophils-Genes DMPK

Organism: Homo sapiens
Source: Enrichr library Rummagene kinases
Set type: gene sets mined from supplementary tables of open-access papers
Resource: https://rummagene.com/

Genes (1281):
KCNF1, CDC14B, PCGF3, MMP23B, AJAP1, WDR47, ROBO3, IL17RA, DRD5, PROC, BAG6, USP40, C1QTNF4, MGAT4B, PRKAG2, PTPRN2, CTCFL, CDC42BPB, WFS1, ACTL7B, IGF2BP3, ABHD11, METTL21A, PRTN3, ACADS,
C1QTNF12, NCOR2, HAGHL, TNXB, NOP14, CALHM1, SLC17A7, CCZ1B, MYT1L, DEF8, METRNL, IDUA, TMEM134, TNNT3, CSPG4, IL17RD, ZNF735, SYNPO, SURF6, ALPK1, TCF3, ENPP7, WDR90, GPR157, DNAH17,
ALDH3B2, PRR23C, LRP5, KLC1, MACROD1, EYA2, CMPK2, PAX7, CLDN9, POLH, TNFRSF10C, PCDHA2, SLC47A1, GNAL, YME1L1, FIGNL1, CCDC40, PLEKHA6, PCDH8, CHRNA3, DAXX, RBFOX3, TMEM259, RAVER1, PTPRCAP,
OLFM1, COL11A2, SRGAP3, ZSCAN5DP, RCOR2, MCF2L, UBE2K, BSN, FRMD6, MSL1, SMAD7, CD151, DACT2, NEURL1B, LOXHD1, PRR23B, KIF1B, CDHR5, TEX29, BNIP3, LRP8, JMJD8, SLC45A1, TGM3, GPR162,
NPEPL1, CDC42BPG, BRCC3, SEMA4B, ANP32CP, TRIM46, RAB40B, MCU, KLHL17, SSTR4, EP400, SRF, ADCY9, PC, PRR23A, UNC93B1, SH3PXD2A, SUN1, CAPN10, ZNF213, CD6, HAPLN4, SF3B6, FAM53A, PIAS4,
MAP7, MTMR14, DYNC1H1, FHOD3, FIBCD1, BTBD17, ZSCAN5B, LSM7, MSRA, ABR, PRKCE, BICDL2, PLXNA1, GRM7, RGL3, ZBTB16, TAOK2, PRKAR1B, PCDHGA1, DAZAP1, TBC1D17, KANK2, LGI4, LIMS2, POLRMT,
MUC4, TEF, COLGALT2, FGF22, PPP1R26, UGT1A9, XPNPEP1, ADGRB1, ANO1, SNPH, RUNX3, ENO2, WWC1, PLCH2, ATP2B2, PRRX2, DIRAS1, PELI3, DNMT3L, LHX6, TBC1D22A, ELFN2, KLHL24, HMGN3, VAV2,
SLC44A2, RHPN1, MRGPRE, TIAM2, KCNQ1, BCAM, GRAMD1B, TIPE1, NDUFA3, LAMA5, LY9, GUCY2D, ATP11A, MEAK7, SUCLA2, PPP6R2, CYS1, RTN4R, IRF2BPL, DNMT3B, GRIK2, MEF2B, GRM6, CHST13, HVCN1,
GNG7, SLC16A10, GLI2, ARID3C, BEAN1, FAM50B, FAM53C, KALRN, CPXM2, PIDD1, CBY2, DIP2C, HEY2, FGF18, TUBB, ACSF3, KLHL35, FBXL7, PER2, EPHB4, SCRIB, L3MBTL4, SLC5A10, GPS1, ATP9B,
SPSB4, ANKLE2, URB2, AFAP1, ROBO2, NFKB2, ZNF506, IDH3G, HOXD10, FSCN2, SYCN, APOBR, SDR42E1, NGLY1, SMC3, ONECUT1, RALGAPA1, ATCAY, WDR46, CACNG1, LONP1, SNTA1, FBXO2, SC5D, ERICH1,
CCDC138, VIPR1, CCDC85C, GPRC5B, TIPIN, OSR1, CHMP1A, TMEM145, UQCC4, RNF8, PDE3A, MTCL2, OPLAH, SRP9, TMEFF1, SRRM2, TUBGCP3, MYO7A, IRAK1BP1, ATOH1, EPHA2, EZR, BANP, OGA, VWA1,
SDK2, PTK2, FMN2, EVX2, GRB10, FNDC11, SLC39A14, CCAR2, CBFA2T3, PGS1, TMEM125, TMEM132A, MEST, KCNE4, MYOM2, ATG7, PLXNA4, ZFP36L1, JPH3, H2BW1, FBN2, BICDL1, OAZ1, PRKCZ, GABBR1,
CENPF, RBMXL2, AXIN2, CREBBP, AGRN, ZC3H14, ZNF597, ARHGDIA, GDF1, KIAA1549L, SPSB1, MBD3, DCAF4L1, PTPRF, UBE2Q1, OTOP3, UNC80, GIPC1, SLC9A3, MRI1, ZDHHC14, MMEL1, NPM2, MTCL1, CES1,
SLC44A1, METRN, FGFRL1, GAD2, PSME3, PAQR8, BAIAP3, EGFL7, SNX8, COL6A1, PITX2, MYT1, UGT1A8, EEF2, GATA6, DCAF5, SMTNL2, COL6A3, TRAPPC9, CDC14C, FURIN, AURKAIP1, CALY, ACTR3, SMURF1,
DACT1, PPP2R5C, EIF4G1, RPS15, SOX8, WDR82, MSANTD3-TMEFF1, SPIRE2, COG1, GSTO2, TMEM170B, ADAP1, DNAH10, ACOT4, ZNF217, MELTF, FAM89A, ISL1, TNFRSF10B, NXN, GRAMD4, PRR15, U2AF1, TTLL9, WDR45B,
CD47, ANP32A, AACS, EML3, LPAR5, SNX29, SMTN, B3GAT1, INF2, FBLN7, PHF1, DOCK6, ADAMTS15, CTBP1, ITSN1, ATP2A3, CRAMP1, GZF1, TRAM1L1, APH1B, DISP3, NSMF, NHERF2, M1AP, BRI3,
BLCAP, CCM2L, PRXL2B, GRID1, ZNF486, PDZRN4, INPP5E, CAMTA1, MAPT, RNF13, RIN3, MORN1, TRABD, SLC39A4, MPDU1, ING5, NQO2, ZNF385A, EFNA2, ZFAT, UXT, GAA, SLC15A4, MRPL54, CHPF2,
BEND7, TRPM4, IGFN1, HOXB9, CHAD, ASPG, C1QC, RIPK1, F10, CPLX2, RAD51AP1, ZMYM5, DOK7, FAM170B, GDF5, KCTD15, RAMP3, MGAT5B, MTSS1, MAPK15, HNRNPK, LRRK1, ARHGDIG, PRDM11, SMCO4,
WNT11, SLC39A7, NEU4, GRM4, SHC2, AMOTL2, SNRPN, GLT1D1, CNGB1, CACNA1G, ARMC9, PLD4, KDM4B, BCL2L12, ATXN2L, ZNF467, CRHR2, SACK1F, RBM38, CDH4, MRPS2, RBFA, PODNL1, MGRN1, ACHE,
HNF1A, PRDX6, ATP6V1A, KCNT1, IRX4, SDK1, NUDCD3, CRACD, PEA15, MAB21L4, TNR, TXLNA, PHLDA2, PFKFB4, BHLHE40, TMPRSS9, PCDHB11, FAM20C, SNX29P2, HM13, CRYAA, TMBIM4, MAP2K2, PPM1J, CHTF18,
SMAD6, ZCCHC14, RBP3, TRIM42, CARMIL2, HLA-DQB2, ZNF423, DLGAP1, SALL3, ST14, MYO15A, HRH3, SETD5, GABRG3, ZBTB11, MUC5B, CSNK1G3, MINDY1, ZCCHC18, FKBP10, PFKL, PARN, PLXNB2, SHISA6, UTP3,
AP2A1, AMIGO1, ZNF575, ACTRT2, TFDP3, KCNA7, B4GALNT4, MPG, TNRC18, GPR155, FAT1, ENPP1, SERINC4, TAF4, KCNQ2, ZCCHC12, PNPLA5, BAHCC1, CHID1, ACTN3, SLC8A2, RIMS2, ARHGEF10, DGKE, ARL4C,
FGF8, YIPF2, ITGB4, SGCE, EBF4, KCNQ4, SLC6A19, CAPN2, ZNF454, SKI, EPSTI1, DYNLRB1, ADAM22, ALAS1, GJA3, PSMA8, GPR137C, TBCD, NTF3, MMP9, TM7SF2, CACNB3, ZNF516, WNT6, BBIP1,
TTYH3, APCDD1, ALDH3B1, SLCO4A1, MSH6, SCARF1, PDK2, MBP, EMX2, PCNT, ZNF503, ZNF653, NOTUM, FLYWCH2, KIF27, SV2B, CAMSAP3, NKX2-8, CXCL5, GNG4, SORCS2, MAP4, FOXN3, PHLDB1, CDKN1C,
ARVCF, VARS2, RAB40A, SACK1H, EPHB2, CEP170B, NRXN1, HIF3A, EXOSC8, FLNC, PDE10A, NSD1, GPSM1, PLK4, NFATC1, CACNA1H, PAPLN, MEGF6, FAM131B, GRSF1, OCA2, NMRK2, POMGNT2, TMEM44, BASP1,
KCNQ3, TRIM50, DUS1L, SLC2A10, KIF1A, ATG2A, PDE4D, CELSR3, ZNF706, MAML3, RHEB, PACSIN1, KNDC1, KMT2A, SLC43A2, CES1P1, MLLT1, ACTN4, ZC3H10, PABPC3, TERT, MSI1, ABCA3, CDC42EP1, GNA15,
DOCK1, MIGA1, MAPRE3, BAIAP2, GPR37, B4GALT7, RCBTB1, EOMES, PIEZO2, ARFGAP2, DPP6, RASA3, APOA4, MAT2B, MOSMO, ABLIM2, RPTOR, GPR20, ZNF639, FBXW4, TTLL8, ZNF469, INCA1, MIB2, TECTA,
OLIG3, PPP3CC, FRG1, FHDC1, SNX27, HOXC4, JAZF1, GNAS, GAR1, PCBP3, ZNF679, ESRRB, NOTCH3, ZNF722, TBKBP1, FASTK, BRF1, BRPF3, FGFR4, SLC43A3, STK10, RBBP8NL, PRKN, CABP7, WNT5A,
BORCS8-MEF2B, HNRNPF, MOCS2, POC5, TAFA5, PMEPA1, RBM44, HSPG2, SEL1L, PROKR2, ABI3, PRM2, GLRA1, PRKAA2, GRM2, COL5A1, GLDN, MTMR7, ASAP2, FEM1A, PTPN12, DAP, METTL26, UBTD1, TMEM53,
QTGAL, SLC12A5, PDCD1, DCAF4L2, DACH1, ITPK1, KIFC3, MYBPC3, DNAJB6, TSPAN4, MSH5, TCF23, MYO1D, GPR17, ASB2, PTK6, DPF1, EIPR1, SLC47A2, SNURF, ERF, SBF1, MKNK2, PRR5, WNT9A,
AP2A2, ARHGAP12, RASIP1, ATP13A1, ZDHHC23, IGF1R, KLF6, TRPM5, ALPP, TESC, LRFN2, GLRX3, KCNA3, MLST8, CACNA1C, TEDC2, CACNA2D4, ZEB1, NRL, ARHGEF16, KLHDC4, LINGO1, ISM2, GRIN1, WFIKKN2,
SLC49A3, TFDP1, TIMP2, INSM1, CNTNAP3B, RAD21, CASKIN1, COLEC11, TRIO, ELOA, ACTB, NAA60, NMBR, HP1BP3, LRATD1, GPR4, CALML3, CLIC6, TTC38, KDM3A, RBFOX1, CPD, LIAS, FBRSL1, NRXN2,
LDLRAP1, LIF, STRBP, OLFML2B, GPR12, CACNA1I, EML2, COL5A3, REM2, ZSCAN5C, INPP5A, A4GALT, TTC9B, COL4A2, TNK2, SOCS1, KCNG4, GNA11, CSMD2, OCIAD1, ATXN3, ZFTRAF1, CRTAC1, TNXA, UNC5D,
RAP2B, OLFML2A, FGFR3, GREB1, HELZ2, ASB4, SOX18, SEMA4C, TEX101, ALOXE3, HDGFL1, P2RY6, CTDNEP1, FAM184B, FLCN, TENT4A, MRGPRF, RBM4, MAP3K14, LDHAL6A, INTS1, ZNF488, KCNK12, STK11, ALOX5,
PLXNA3, SLC22A17, EEF1A2, RSPH14, PNMT, ALDH4A1, ING2, ADO, CDKN1A, FUOM, DCUN1D4, NFXL1, ANO7, ADAMTS16, ACSS1, TLL2, RGMA, PRMT8, FAM217B, PALM, NAA30, PPAN, CNTNAP3C, ADGRD1, HSD17B1,
KIAA1549, SNRPD3, PACS2, LMF1, MEPCE, NTN4, EHD2, MYO9B, PNLIPRP2, TNIP2, HIC1, GLI3, SLIT2, PARVA, FBXO3, OBSL1, LMNA, SLC6A18, TENM2, ABHD8, MAD1L1, TTC21B, TYMP, CBLN4, SRP54,
LFNG, API5, RTN4RL1, GRIN3B, CELF5, GRB2, KPRP, MMP28, OLFM2, TAS1R3, BRSK2, SOX1, SLC6A16, PLD6, VSNL1, DLGAP2, DCAF4, PCSK2, CUX2, GRIK5, ZFAND1, NETO1, FAM228A, RANBP2, BABAM2,
ADAMTS10, MTUS1, ATP6V0B, SH3PXD2B, GALNT9, TRIM2, ZIC1, USP6NL, OTX2, LOX, PLEKHO2, ROR2, TRIM28, IRGC, RALGDS, RGS3, FNDC1, RPL28, BRDT, TMEM240, STKLD1, ODAD1, UBL5, RGS12, NACC2,
CCDC159, CACNA1A, MANEA, ZBTB7C, GET1, STRA8, CNOT6, DSCAML1, HUNK, CILP2, NBEA, MAGI1, TMEM201, RALGPS1, KIF26A, KLHL21, ACTN1, HDHD5, CMTM3, SHROOM3, MXD3, LRRFIP1, EPPK1, HDAC4, PPP1CA,
MGARP, LMF2, C1QL4, RPS6KA3, ZNF219, MAST1, SPTBN2, NALF1, CPTP, RNF39, FAM174C, EMID1, SAMD11, FOXC2, SORBS2, DNAAF3, ZSCAN5A, CCND1, SBNO2, JAK3, NFYA, RIF1, KIFC1, SLC6A4, GPR27,
RIPK4, CPNE7, CERS2, RRM2B, ALPI, PHOSPHO1, TAF10, OBSCN, DPP8, STAC, ADARB2, EHMT1, NKD1, CARD14, STYX, EXOC2, ARHGEF19, ITGAL, NFIX, PCDHGA4, NKX6-2, NTM, SSTR1, ZFYVE21, RADIL,
PRF1, DYSF, PLOD3, NNT, NCOR1, PKN1, MRC2, NCLN, PIM3, CNTNAP2, SLC39A8, OPHN1, SNTG2, EDAR, GDF2, POM121L12, CDK5R1, FBXW5, FANK1, MYO10, TMEM65, POP4, REC114, ADGRA1, PABPC1,
TNPO2, CTBP2, SIGIRR, COL9A2, GBE1, STEAP3, HLA-DQB1, LDLRAD4, TRAK2, CLDN6, SFMBT2, CCN2, SMYD3, PHKB, LPIN1, CFAP77, INSR, L2HGDH, ELFN1, CELSR1, SYNCRIP, TRIM8, CXCL6, KCNH6, KLHL29,
RAB2A, ESPNL, PTPRS, SLC12A7, NECTIN1, SEMA7A, ZBTB12, DSE, TMEM51, EID3, XKR6, CAMK2B, ZFR2, SSR2, RNF207, SLC6A1, ZNF629, MTSS2, GSE1, LCK, ZAR1, SMPD3, SNRPF, STAC2, LTB,
NOTCH1, NR1D1, FOXS1, NLGN4Y, MMP17, ADD3, RRAGC, PRDM15, RABL6, TMEM132D, LCN10, WSCD1, RHBDF1, LPCAT1, GALNS, ATG16L2, COL23A1, AIDA, TBC1D16, JAKMIP3, CDH5, MAP3K10, NFASC, INTS15, STK32C,
MN1, CDH23, FLOT1, DNAJC5, TMEM82, ATP6V1H, CASKIN2, ENTPD6, DMXL1, PEX3, RBCK1, LSP1, SLC35F1, HOXA9, ASPSCR1, BAHD1, AP1B1, COASY, ZNF787, PLEC, SSTR3, LMTK1, SLC18A3, MYO7B, PIP4P1,
NR2E3, EMC10, ANKRD11, FBLN2, TRPV1, EBF3, NPAS4, SPOCK1, PRDM16, USP36, NUP210, CAND2, TM4SF5, RREB1, MYH10, MIER1, FLT4, NCCRP1, TRIP13, TGIF1, OSBPL5, CACNG6, S100B, TIMM13, NDFIP1,
IGF2BP1, PTDSS2, HIGD1A, TFCP2L1, PCDHB12, CHUK, LDHAL6B, PPM1M, RFX2, MSANTD1, MMP14, DOK2, SPNS2, NDUFS7, COX19, PIF1, TMCC2, DIXDC1, ANO2, ZNF668, TP73, RPL39L, CTDP1, PEG3, TNFRSF10D,
DNAJC3, IFITM5, MDM4, IGSF9, CHST15, GFI1, COBL, CDC42EP4, NLGN4X, TNFRSF10A, SLC37A1, SPTBN1, CNTNAP3, CCZ1, LSR, PPP2CB, ALPG, ETHE1, CNTN5, GPR153, HERC2, POU4F2, EHBP1, UGT1A7, PCID2,
VPS52, CDH24, KCNS2, COL9A3, HHIPL1, ITGB2, UBE2D1, DAPK3, HOXB7, EVPL, CALCR, SLC16A1, TCF7L2, ITPKA, CD81, POMT2, ERGIC1, PLAU, HOXD4, PPAN-P2RY11, CHST1, KCNA5, RNF126, COL18A1, TIMP4,
CHD4, RAB40AL, ARHGAP45, L3MBTL1, KCNN3, STMN3, AGAP1, SLC45A4, ZFYVE27, UGT1A10, DPYSL4, SYN2, RPH3AL, TJP2, UNC79, RIPOR1, BRSK1, FGF6, GRIN2D, ENTPD8, PHAF1, TBC1D24, PITRM1, GPR45, ZNF618,
TM6SF1, RTKN, RGS19, ZBTB46, JAG2, CSNK1D

Study: PMC9304422
